# NONHSAG051105

Organism: Homo sapiens
Source: miEAA, NPInter mature

microRNAs (4):
hsa-miR-1251-5p, hsa-miR-1298-5p, hsa-miR-382-5p, hsa-miR-425-5p
